Gene list: mmu-miR-210
Species: Mus musculus
Database: Enrichr library TargetScan microRNA 2017
Set type: predicted targets of a microRNA
Resource: http://www.targetscan.org/

Genes (484):
Clip4, Fzd4, Mbnl3, Mynn, Chd6, Gdpd1, Ncor2, Ndfip2, Kif13b, Fyco1, Coxfa4, Efna3, Rnf111, Rhoq, Ccdc97, Wnt5a, Afg1l, Sned1, Cpeb2, Pard3b, Reep6, Mturn, Txnip, Tmem129, Cd276,
Trib1, Mab21l2, Hoxa3, Acbd4, Shtn1, Rbms3, Atp6v0d2, Iqcg, Zmynd10, Hecw1, Slc5a8, C6ORF136, Grm1, Mdga1, Tbc1d5, Slc35b4, Pim1, Nxph3, Phf14, Rbms2, Epn2, Bcl2, Neurod2, Cdc42bpa, Gsr,
Slc29a3, Pde4a, Bid, Lrrc46, Cilk1, Zc3h4, HLA-DOA, Rbak, Ube2v2, Nr5a2, Psmc2, Arid3b, Slc19a3, Gnal, Kctd10, Plxna1, Tmem117, Plpp5, Etv5, Txndc9, Baiap2, Kcmf1, Adarb2, Foxa1, B4galt5,
Trp53i11, Rdx, Xylt1, St18, Adprh, Cxcl10, Cep63, Ctbp2, Parn, Septin8, Tpm1, Dip2b, Nfam1, Fgfrl1, Baalc, ZNF747, C10ORF105, Kif1b, Zmat4, Krt74, Rapgef2, Rad50, C10ORF55, Xrn1, Ppp1r9a,
Cnpy3, Kif5a, Ppm1h, Bmpr2, Slc3a1, Ppp2r5c, Sertad4, Fam222a, Drd5, Hycc1, Ubald1, Iqce, Kmt2a, Kcnq5, Wdr38, Elfn2, Marveld1, C6ORF132, En2, Dtna, Rcvrn, Nfatc1, Ric8b, Enpp5, Zfp148,
Bicd2, Hapln4, Rtn1, Hars2, Galm, Ccdc190, Iyd, Sik2, Letmd1, Wiz, Foxn3, Sort1, Ikzf1, Arih1, Enah, Ankrd34a, Pdlim3, Marchf1, Tmem127, Mmaa, Tpm3, Dennd6a, Sbk1, Smad9, CYP2F1,
Ereg, Gnb1, Tnni1, Necab1, Tbc1d2b, Taf4b, Sap130, Htr7, Wdr59, Chst4, Ccdc170, Hephl1, Tmem184b, Gpd2, Acvr1b, Ralgapb, Als2, Ralgps1, Mab21l3, Jak2, Hoxa1, Mtx3, Vgll4, Galnt1, Mdfi,
Sema4d, Aak1, Prdm6, Otx1, Get1, Rnf38, Txnrd1, Fndc3a, Dtx1, Dmd, D130043K22Rik, Rptor, Zfp462, Mef2a, Slitrk3, Ppargc1a, Slc6a6, Afap1, Srgap2, Tgfa, Ankrd12, Tmprss11d, Abcb8, Mkln1, Samd5,
Slc25a53, Atp1a2, Fbxl20, Pdk1, Taco1, Alpk3, Lipg, Rims2, Icmt, Tlcd4, Cand1, Kidins220, Foxp1, Ammecr1, Gpn3, Phf20l1, Myo5a, SLCO1A2, Pdx1, Twsg1, Lair1, Bcl11a, Nnat, Jmy, Selenos,
Snph, Myorg, Btrc, Vipr1, Cenpn, Mettl13, Rtkn2, Adam22, Spaca4, Cmip, Itga3, Nacc2, Katnal1, Igf1, Btla, Rhbdd1, Kcnj15, Xpnpep3, Zwilch, Dennd5a, Ptgr3, Stat6, Trpc6, Fbxo31, Mid1ip1,
Gpd1l, Armc1, Samd4, Pyy, Spcs3, Tppp, Cox15, Mgrn1, Scube2, Rab12, C10ORF90, Rtl5, Dnajc8, Ccdc181, Lss, Hoxa9, Zfp536, Zfp827, Nell2, Phc3, Slc38a1, Vps36, Arl2bp, Tet2, Best3,
Galk1, Slco2a1, Rab22a, Arl13a, Ubxn10, Lrrc55, Bdnf, Rab26, Pnkd, Tnrc6c, Ldlrad4, Clcc1, Dapk1, Rbm22, Arhgef17, Fam13a, Dnajc15, Wwtr1, Kmt2d, Igfbp5, Tmem215, Xpo7, Nfkb1, Zfp217, Usp45,
Sv2b, Pde4d, Prdm16, Epha7, Amph, Cfap44, Irs2, Gabrb3, Klf7, Dbx2, Spred1, Meis2, Mapk6, Pggt1b, Rfx7, Agpat3, Tspyl4, Lamp1, Slc46a1, Zmat3, Tgfbr3, Vti1a, Foxi1, Ryk, Prdm8,
Arhgef38, Sez6l, Nfix, Nptx1, Coro7, Wars1, Iqsec3, Esrrg, Pou3f1, Fbxl16, Ubr5, Ncam1, Atpsckmt, Usp15, Poldip3, Map7d3, Rab3b, Cyp26b1, Dusp7, Bdp1, Tmod4, Hhat, Vax1, Mro, Scrt1,
Slc43a1, Rassf3, C11ORF87, Pdia3, Bag4, Lyn, Mavs, Cacnb3, Tmem151a, Fgf1, Rab4a, Rapgef3, Slc36a1, Cyria, ZNF275, Syngap1, Ubtf, Tgfb2, Adcy5, Atxn7l1, C5ar2, Triobp, Sin3a, PBOV1, Smurf1,
Cdk6, Ly6g6c, Eaf1, Glis3, Hif3a, Fbxo2, Mtch1, Zswim6, Zfp182, Lmx1b, Gse1, Ndnf, Slc30a6, Klhdc10, Akap3, Kmt5a, Iglon5, Rrp1b, Sec14l2, Marchf3, Nphp4, Tph2, Lrp6, Cc2d2b, Meltf,
Zmiz1, Col6a6, Myh15, Hdac4, Ssh2, Usp12, Gng2, Zdhhc21, Ap1s2, Ptprm, Dclk1, Trim23, Tut7, Gprin1, Ssr1, Mbtps2, Arhgef10, Leprot, Prxl2b, Senp5, Gpat4, Prelp, Ier2, Hhip, Lcor,
Rubcn, Smc1a, Kcnma1, Ly9, Xkr5, Magix, Mbd2, Vwa8, Pld1, Yipf6, Cdcp1, Ano5, Tmem151b, Gpatch2l, Zfp879, Dnal1, Cacna1e, Gbp7, Aebp2, Bnc2, Coro1c, Aggf1, Arhgap40, Maoa, Pou2f2,
Rbpms2, Grk3, Ccnd1, Adcy9, D630045J12Rik, Mmd, Pde6a, Atp1b4, CASC10, Ntng1, Rimkla, Aldh5a1, Tsc2, Iscu, Gnaz, Grb7, Ucn, Prkn, Phf21b, Parp8, Bend4, Ece1, Otp, Ephb1, Ppp4r4,
Usp13, Gramd1c, Synj1, Gsg1, Klhl28, Atg7, Celf1, Cdsn, Idh3a
